Organism: Homo sapiens
Source: miEAA, miRWalk GO mature

microRNAs (26):
- hsa-miR-1296-5p
- hsa-miR-193b-3p
- hsa-miR-125b-5p
- hsa-miR-100-5p
- hsa-miR-92b-3p
- hsa-miR-9-5p
- hsa-miR-96-5p
- hsa-miR-215-5p
- hsa-miR-16-5p
- hsa-miR-324-3p
- hsa-miR-221-3p
- hsa-miR-324-5p
- hsa-miR-340-5p
- hsa-miR-124-3p
- hsa-miR-615-3p
- hsa-miR-520h
- hsa-miR-92a-3p
- hsa-miR-877-3p
- hsa-miR-223-3p
- hsa-miR-331-3p
- hsa-miR-149-5p
- hsa-miR-185-5p
- hsa-miR-484
- hsa-miR-335-5p
- hsa-miR-26b-5p
- hsa-miR-192-5p

microRNA set: GO0043534 blood vessel endothelial cell migration
